Organism: Candida albicans SC5314
Source: Gene Ontology annotations
Aspect: biological process
Evidence codes: IBA biological aspect of ancestor

Genes annotated directly (2):
- CAALFM_C112240CA (putative alanine--tRNA ligase): involved in, IBA
- CAALFM_C700330CA (threonylcarbamoyladenylate synthase): involved in, IBA

Further genes annotated to more specific terms (2):
- CAALFM_C112570CA (Elongator subunit)
- ELP3 (Elongator subunit)

GO term: regulation of translational fidelity
Any process that modulates the ability of the translational apparatus to interpret the genetic code.
Identifier: GO:0006450
Synonyms: regulation of translational accuracy
Parent terms: is a regulation of biological quality
Child terms with annotated genes: regulation of cytoplasmic translational fidelity (2)
